CXCR3 chemokine receptor binding
Macaca mulatta, Gene Ontology annotations

Binding to a CXCR3 chemokine receptor.

Identifier: GO:0048248
Parent terms: is a CXCR chemokine receptor binding
Aspect: molecular function
Evidence codes: IEA electronic annotation; ISS sequence or structural similarity

Genes annotated directly (4):
- CXCL11 (C-X-C motif chemokine ligand 11): enables, IEA
- PF4 (platelet factor 4): enables, IEA
- CXCL13 (C-X-C motif chemokine ligand 13): enables, IEA
- CXCL10 (C-X-C motif chemokine ligand 10): enables, IEA; ISS
